Gene set: Acetaminophen in analgesia and antipyresis
Species: Homo sapiens
Database: Harmonizome dataset WikiPathways Pathways 2024
Link: https://www.wikipathways.org/pathways/WP5444.html
Set type: pathway
Association: protein-pathway associations from curated pathways
Measurement: association by literature curation

Genes (9):
- TRPV1 (transient receptor potential cation channel subfamily V member 1)
- KCNQ2 (potassium voltage-gated channel subfamily Q member 2)
- CACNA1H (calcium voltage-gated channel subunit alpha1 H)
- PTGS2 (prostaglandin-endoperoxide synthase 2)
- PTGS1 (prostaglandin-endoperoxide synthase 1)
- FAAH (fatty acid amide hydrolase)
- TRPA1 (transient receptor potential cation channel subfamily A member 1)
- HTR1A (5-hydroxytryptamine receptor 1A)
- KCNQ3 (potassium voltage-gated channel subfamily Q member 3)
